Guanidinoacetate methyltransferase deficiency
Homo sapiens, Enrichr library Rare Diseases AutoRIF Gene Lists

Set type: genes associated with a disease
Resource: https://amp.pharm.mssm.edu/geneshot/

Genes (14):
- ADA (adenosine deaminase)
- ASL (argininosuccinate lyase)
- CAD (carbamoyl-phosphate synthetase 2, aspartate transcarbamylase, and dihydroorotase)
- GAA (alpha glucosidase)
- GAMT (guanidinoacetate N-methyltransferase)
- GATM (glycine amidinotransferase)
- HP (haptoglobin)
- KL (klotho)
- MMUT (methylmalonyl-CoA mutase)
- OTC (ornithine transcarbamylase)
- PNP (purine nucleoside phosphorylase)
- SLC25A15 (solute carrier family 25 member 15)
- SLC6A8 (solute carrier family 6 member 8)
- TFCP2L1 (transcription factor CP2 like 1)
